# cataract 3 multiple types

Organism: Mus musculus
Source: Rat Genome Database disease ontology annotations
Evidence codes: IAGP association of genotype and phenotype; ISO sequence orthology

A cataract that has material basis in heterozygous mutation in the beta-B2-crystallin gene (CRYBB2) on chromosome 22q11.

Genes annotated directly (1):
- Crybb2 (crystallin, beta B2): IAGP from MouseDO; ISO from OMIM; ISO from ClinVar PMID:11424921

Identifier: DOID:0110269
Synonyms: cataract 3 multiple types with or without microcornea; Cataract, Congenital, Blue Dot Type, 2; CTRCT3
Parent terms: is a autosomal dominant disease; is a cataract
